Organism: Homo sapiens
Source: Harmonizome dataset GO Biological Process Annotations 2025
Set type: biological process
Association: gene-biological process associations from curated gene annotations
Measurement: association by literature curation

Genes (48):
- EIF2AK4 (eukaryotic translation initiation factor 2 alpha kinase 4)
- PRKCH (protein kinase C eta)
- NPRL3 (NPR3 like, GATOR1 complex subunit)
- RRAGD (Ras related GTP binding D)
- MAPK1 (mitogen-activated protein kinase 1)
- SEH1L (SEH1 like nucleoporin)
- RNF167 (ring finger protein 167)
- SAR1B (secretion associated Ras related GTPase 1B)
- MAPK3 (mitogen-activated protein kinase 3)
- SH3GLB1 (SH3 domain containing GRB2 like, endophilin B1)
- GDNF (glial cell derived neurotrophic factor)
- ATF4 (activating transcription factor 4)
- MTOR (mechanistic target of rapamycin kinase)
- GCN1 (GCN1 activator of EIF2AK4)
- KPTN (kaptin, actin binding protein)
- RRAGA (Ras related GTP binding A)
- MIOS (meiosis regulator for oocyte development)
- CDPF1 (cysteine rich DPF motif domain containing 1)
- WDR24 (WD repeat domain 24)
- SESN2 (sestrin 2)
- ITFG2 (integrin alpha FG-GAP repeat containing 2)
- KICS2 (KICSTOR subunit 2)
- CASTOR1 (cytosolic arginine sensor for mTORC1 subunit 1)
- GPR155 (G protein-coupled receptor 155)
- SAMTOR (S-adenosylmethionine sensor upstream of mTORC1)
- TFEB (transcription factor EB)
- SAR1A (secretion associated Ras related GTPase 1A)
- MAP3K5 (mitogen-activated protein kinase kinase kinase 5)
- FASN (fatty acid synthase)
- MAPK8 (mitogen-activated protein kinase 8)
- SZT2 (SZT2 subunit of KICSTOR complex)
- LARS1 (leucyl-tRNA synthetase 1)
- EIF2S1 (eukaryotic translation initiation factor 2 subunit alpha)
- IMPACT (impact RWD domain protein)
- SESN3 (sestrin 3)
- EIF2AK3 (eukaryotic translation initiation factor 2 alpha kinase 3)
- PRKD1 (protein kinase D1)
- RNF152 (ring finger protein 152)
- DEPDC5 (DEP domain containing 5, GATOR1 subcomplex subunit)
- NPRL2 (NPR2 like, GATOR1 complex subunit)
- WDR59 (WD repeat domain 59)
- EIF2AK2 (eukaryotic translation initiation factor 2 alpha kinase 2)
- SESN1 (sestrin 1)
- RRAGB (Ras related GTP binding B)
- TRIM32 (tripartite motif containing 32)
- ATXN3 (ataxin 3)
- RRAGC (Ras related GTP binding C)
- FLCN (folliculin)

Gene list: cellular response to amino acid starvation
Any process that results in a change in state or activity of a cell (in terms of movement, secretion, enzyme production, gene expression, etc.) as a result of deprivation of amino acids. (Gene Ontology, GO_0034198)
Link: http://amigo.geneontology.org/amigo/term/GO:0034198
